HP_ABNORMAL_CSF_LACTATE_CONCENTRATION
Homo sapiens, MSigDB 2026.2.Hs, Human Phenotype Ontology

Abnormal CSF lactate concentration. Abnormal concentration of lactate in the cerebrospinal fluid. [https://orcid.org/0000-0002-0736-9199]

Exact source: HP:0030085

Members (127):
- AIFM1 (apoptosis inducing factor mitochondria associated 1)
- ALDH4A1 (aldehyde dehydrogenase 4 family member A1)
- ATP5PO (ATP synthase peripheral stalk subunit OSCP)
- ATPAF2 (ATP synthase mitochondrial F1 complex assembly factor 2)
- BOLA3 (bolA family member 3)
- CLPB (ClpB family mitochondrial disaggregase)
- COA8 (cytochrome c oxidase assembly factor 8)
- COQ8A (coenzyme Q8A)
- COX10 (cytochrome c oxidase assembly factor heme A:farnesyltransferase COX10)
- COX11 (cytochrome c oxidase copper chaperone COX11)
- COX14 (cytochrome c oxidase assembly factor COX14)
- COX15 (cytochrome c oxidase assembly factor COX15)
- COX20 (cytochrome c oxidase assembly factor COX20)
- COX4I1 (cytochrome c oxidase subunit 4I1)
- COX6B1 (cytochrome c oxidase subunit 6B1)
- COX8A (cytochrome c oxidase subunit 8A)
- COXFA4 (cytochrome c oxidase associated subunit FA4)
- DARS2 (aspartyl-tRNA synthetase 2, mitochondrial)
- DNM1L (dynamin 1L)
- ECHS1 (enoyl-CoA hydratase, short chain 1)
- FARS2 (phenylalanyl-tRNA synthetase 2, mitochondrial)
- FASTKD2 (FASTK mitochondrial RNA regulator 2)
- FASTKD5 (FASTK mitochondrial RNA regulator 5)
- FDXR (ferredoxin reductase)
- FOXRED1 (FAD dependent oxidoreductase domain containing 1)
- GFM1 (G elongation factor mitochondrial 1)
- GFM2 (GTP dependent ribosome recycling factor mitochondrial GFM2)
- GLRX5 (glutaredoxin 5)
- HMBS (hydroxymethylbilane synthase)
- HPDL (4-hydroxyphenylpyruvate dioxygenase like)
- HSD17B10 (hydroxysteroid 17-beta dehydrogenase 10)
- HTRA2 (HtrA serine peptidase 2)
- IARS2 (isoleucyl-tRNA synthetase 2, mitochondrial)
- IBA57 (iron-sulfur cluster assembly factor IBA57)
- ISCA2 (iron-sulfur cluster assembly 2)
- LONP1 (lon peptidase 1, mitochondrial)
- LRPPRC (leucine rich pentatricopeptide repeat containing)
- LYRM4 (LYR motif containing 4)
- LYRM7 (LYR motif containing 7)
- MDH2 (malate dehydrogenase 2)
- MECP2 (methyl-CpG binding protein 2)
- MPV17 (mitochondrial inner membrane protein MPV17)
- MRPS34 (mitochondrial ribosomal protein S34)
- MT-ATP6 (mitochondrially encoded ATP synthase 6)
- MT-CO1 (mitochondrially encoded cytochrome c oxidase I)
- MT-CO2 (mitochondrially encoded cytochrome c oxidase II)
- MT-CO3 (mitochondrially encoded cytochrome c oxidase III)
- MT-ND1 (mitochondrially encoded NADH dehydrogenase 1)
- MT-ND2 (mitochondrially encoded NADH dehydrogenase 2)
- MT-ND3 (mitochondrially encoded NADH dehydrogenase 3)
- MT-ND4 (mitochondrially encoded NADH dehydrogenase 4)
- MT-ND5 (mitochondrially encoded NADH dehydrogenase 5)
- MT-ND6 (mitochondrially encoded NADH dehydrogenase 6)
- MT-TF (mitochondrially encoded tRNA phenylalanine)
- MT-TH (mitochondrially encoded tRNA histidine)
- MT-TK (mitochondrially encoded tRNA lysine)
- MT-TL1 (mitochondrially encoded tRNA leucine 1 (UUA/G))
- MT-TN (mitochondrially encoded tRNA asparagine)
- MT-TQ (mitochondrially encoded tRNA glutamine)
- MT-TS1 (mitochondrially encoded tRNA serine 1 (UCN))
- MT-TS2 (mitochondrially encoded tRNA serine 2 (AGU/C))
- MT-TV (mitochondrially encoded tRNA valine)
- MT-TW (mitochondrially encoded tRNA tryptophan)
- MTFMT (mitochondrial methionyl-tRNA formyltransferase)
- NADK2 (NAD kinase 2, mitochondrial)
- NARS2 (asparaginyl-tRNA synthetase 2, mitochondrial)
- NAXD (NAD(P)HX dehydratase)
- NAXE (NAD(P)HX epimerase)
- NDUFA1 (NADH:ubiquinone oxidoreductase subunit A1)
- NDUFA10 (NADH:ubiquinone oxidoreductase subunit A10)
- NDUFA11 (NADH:ubiquinone oxidoreductase subunit A11)
- NDUFA12 (NADH:ubiquinone oxidoreductase subunit A12)
- NDUFA6 (NADH:ubiquinone oxidoreductase subunit A6)
- NDUFA8 (NADH:ubiquinone oxidoreductase subunit A8)
- NDUFA9 (NADH:ubiquinone oxidoreductase subunit A9)
- NDUFAF1 (NADH:ubiquinone oxidoreductase complex assembly factor 1)
- NDUFAF2 (NADH:ubiquinone oxidoreductase complex assembly factor 2)
- NDUFAF3 (NADH:ubiquinone oxidoreductase complex assembly factor 3)
- NDUFAF4 (NADH:ubiquinone oxidoreductase complex assembly factor 4)
- NDUFAF5 (NADH:ubiquinone oxidoreductase complex assembly factor 5)
- NDUFAF8 (NADH:ubiquinone oxidoreductase complex assembly factor 8)
- NDUFB10 (NADH:ubiquinone oxidoreductase subunit B10)
- NDUFB11 (NADH:ubiquinone oxidoreductase subunit B11)
- NDUFB3 (NADH:ubiquinone oxidoreductase subunit B3)
- NDUFB8 (NADH:ubiquinone oxidoreductase subunit B8)
- NDUFB9 (NADH:ubiquinone oxidoreductase subunit B9)
- NDUFS1 (NADH:ubiquinone oxidoreductase core subunit S1)
- NDUFS2 (NADH:ubiquinone oxidoreductase core subunit S2)
- NDUFS3 (NADH:ubiquinone oxidoreductase core subunit S3)
- NDUFS4 (NADH:ubiquinone oxidoreductase subunit S4)
- NDUFS6 (NADH:ubiquinone oxidoreductase subunit S6)
- NDUFS7 (NADH:ubiquinone oxidoreductase core subunit S7)
- NDUFS8 (NADH:ubiquinone oxidoreductase core subunit S8)
- NDUFV1 (NADH:ubiquinone oxidoreductase core subunit V1)
- NDUFV2 (NADH:ubiquinone oxidoreductase core subunit V2)
- NFU1 (NFU1 iron-sulfur cluster scaffold)
- NUBPL (NUBP iron-sulfur cluster assembly factor, mitochondrial)
- OPA1 (OPA1 mitochondrial dynamin like GTPase)
- PDHA1 (pyruvate dehydrogenase E1 subunit alpha 1)
- PDHX (pyruvate dehydrogenase complex component X)
- PET100 (PET100 cytochrome c oxidase chaperone)
- PET117 (PET117 cytochrome c oxidase chaperone)
- PNPT1 (polyribonucleotide nucleotidyltransferase 1)
- RARS2 (arginyl-tRNA synthetase 2, mitochondrial)
- RMND1 (required for meiotic nuclear division 1 homolog)
- RRM2B (ribonucleotide reductase regulatory TP53 inducible subunit M2B)
- SCO1 (synthesis of cytochrome C oxidase 1)
- SCO2 (synthesis of cytochrome C oxidase 2)
- SLC13A3 (solute carrier family 13 member 3)
- SLC25A19 (solute carrier family 25 member 19)
- SLC25A4 (solute carrier family 25 member 4)
- SLC2A1 (solute carrier family 2 member 1)
- SLC31A1 (solute carrier family 31 member 1)
- SLC39A8 (solute carrier family 39 member 8)
- SUCLA2 (succinate-CoA ligase ADP-forming subunit beta)
- SUCLG1 (succinate-CoA ligase GDP/ADP-forming subunit alpha)
- SURF1 (SURF1 cytochrome c oxidase assembly factor)
- TACO1 (translational activator of cytochrome c oxidase I)
- TIMM50 (translocase of inner mitochondrial membrane 50)
- TIMMDC1 (translocase of inner mitochondrial membrane domain containing 1)
- TMEM126B (transmembrane protein 126B)
- TPK1 (thiamin pyrophosphokinase 1)
- TRAPPC12 (trafficking protein particle complex subunit 12)
- TRMT10C (tRNA methyltransferase 10C, mitochondrial RNase P subunit)
- TXN2 (thioredoxin 2)
- UQCC2 (ubiquinol-cytochrome c reductase complex assembly factor 2)
- UQCC3 (ubiquinol-cytochrome c reductase complex assembly factor 3)
